Gene list: Embolism
Species: Homo sapiens
Database: Harmonizome dataset HuGE Navigator Gene-Phenotype Associations
Set type: phenotype
Association: gene-phenotype associations by automated GWAS curation
Measurement: genetic association by text-mining

Genes (10):
- NPPB (natriuretic peptide B)
- NPPA (natriuretic peptide A)
- TMEM245 (transmembrane protein 245)
- F2 (coagulation factor II, thrombin)
- PDE4D (phosphodiesterase 4D)
- F5 (coagulation factor V)
- RNASE3 (ribonuclease A family member 3)
- CCR5 (C-C motif chemokine receptor 5)
- KL (klotho)
- GP1BA (glycoprotein Ib platelet subunit alpha)
